# NR3C1 (nuclear receptor subfamily 3 group C member 1)

Organism: Homo sapiens
Source: ChEA3 tissue library, pancreas
Content: genes co-expressed with the factor in samples of this tissue

Co-expressed genes (300):
PJA2, RNF6, PPM1E, BMI1, SYT4, ATP6V1B2, KLHL2, SOCS5, TUNAR, SH3GL2, PPP2CB, ENPP4, TMX4, SYT13, NR3C2, MGAT4A, ANKRD34C, MTMR6, AMIGO1, SCARB2, ZHX1, VAT1L, MEGF9, GPR158, SLC2A13,
SNAP91, CYP2U1, PAM, HCFC2, FEM1B, KLHDC10, ZDHHC2, ECPAS, LMBRD2, ARL8B, SLC25A46, NAP1L2, CPE, TAPT1, PLCL2, SYBU, NAP1L3, KIAA0408, RRM2B, UBR3, KIF3B, SLC6A17, SUCO, SYT11, SERINC1,
PCDHGA2, CYB561D1, CREBL2, RAB3GAP1, RAB39B, C6orf89, DNAJC6, STXBP5, CCDC47, NECTIN3, NCKAP1, NRCAM, RNF13, SLC4A10, ZMYND11, TSPYL5, UBL3, FOXO1, USP38, TMEM167B, CPNE3, PCSK1, CLCN3, GPR27, SETD7,
NEXMIF, RAPH1, ANXA7, CLDN12, DCTN4, SCAMP1, FAM47E-STBD1, PALM2AKAP2, FBXO3, HOOK1, UBE3C, TMED7, AFTPH, IGSF11, CPD, TMEM200A, ACVR1, SARAF, DNAJC3, RANBP6, CSDE1, SLC22A15, APBA1, SPRYD3, ZNF697,
PLEKHF2, AKAP11, EFR3A, KIF5C, ESR1, PNMA2, MID2, LMBRD1, TBC1D4, UFL1, ERLEC1, TRIM9, PRUNE2, PPP1CB, ATP6V1A, TNKS2, PFKFB2, TMCC3, FMN2, SEC22B, LIMCH1, RRAGD, CTNNA2, MTUS2, RGL1,
PLCXD3, OLFM1, SGMS2, RAB14, CAPN7, BCL2L2, SHISAL1, STXBP5L, GABRG2, TMED10, CHRNB2, NBEA, JAZF1, P2RY1, PRDM4, GFPT1, NAP1L5, EDIL3, NFIL3, HMGCLL1, PARM1, WI2-1896O14.1, DYNLL2, CPEB4, GLS2,
ANO5, FBXL17, CLTC, SRPRA, PPP4R3B, MARK1, TGFBR3, GABRB3, NECAP1, RCAN2, NUDT12, DYNC1I1, NAPB, CAPN13, XBP1, SEC24D, ARPP19, SCG3, PCDHAC2, GOLM2, LNPK, ZFYVE9, PRRC1, G3BP2, CLGN,
CPEB3, SCG2, VWC2L, BPIFC, MYO1D, PPP3CB, CLCN4, SLC39A6, GDAP1, ARHGAP44, DNAJB9, RCBTB1, IL6ST, GPRASP1, ARFGAP3, CERK, FAM171B, CCDC149, CNTN5, INA, IFT70A, PGRMC2, PKD2, DIRAS2, GPRASP2,
RAB9B, CTSL, ALG2, LMAN1, ACBD3, HIPK3, CHM, JAK1, RNF19B, SPIN1, RNF180, NR1D2, TRPM3, EFL1, KCNB2, PDE4DIP, HNRNPH2, SURF4, GNG2, MSANTD4, PAPSS2, COG3, ARB2A, RP11-554D14.2, GNAS,
ZNF24, NSF, MAGEE2, TRIQK, FBXL3, ERO1B, KLHL9, CDS2, ANKH, PRKAR1A, MEI4, SECISBP2L, KIF13A, THAP5, PPM1L, NEBL, CNGA3, HADH, SH3GLB1, MAP6, WDR47, EDEM3, ARFGEF2, EDARADD, LYSMD3,
TMEM150C, FYTTD1, BMP5, FNDC3A, CASD1, ZNF25, XKR7, TBC1D9, SLC39A9, DNAJB14, PPM1A, MFSD6, NPTN, ZFAND5, PNMA1, FNIP2, RAB30, ZNF770, GNPDA2, MAP3K2, VWA5A, PDZD8, KIDINS220, KCNH1, SCAMP5,
PTEN, TRAM1, CHUK, SMAD4, UNC13A, PABPC1P4, LRP12, VPS37A, CDC50A, OCIAD1, GPRASP3, GNA13, IDS, HIPK1, OTULINL, ATP10D, SSR1, SLC23A2, ABHD2, SRXN1, ATP6V1E1, PPM1H, SIK2, SARS1, ARL1
